# CREM 20920259 CHIPSEQ GC1SPG MOUSE (part 2 of 2)

Organism: Mus musculus (genes given as human orthologs)
Source: ChEA3, literature ChIP-seq library
Content: genes bound by the factor in one published ChIP-seq study

Putative targets, continued:
MXD4, MXI1, MXRA8, MYB, MYBL2, MYCBP, MYCBP2, MYCBPAP, MYH10, MYL6, MYLIP, MYNN, MYO10, MYO1D, MYO5B, MYO6, MYO9B, MYOF, MYSM1, MZF1, MZT2B, N4BP1, N4BP2, N4BP2L2, NAA15,
NAA20, NAA30, NAA35, NAA38, NAA40, NAA50, NAA60, NAA80, NAB2, NABP1, NACA, NACAD, NADK, NADSYN1, NAF1, NAGK, NAGPA, NAMPT, NANS, NAP1L1, NAP1L4, NAPA, NAPG, NARF, NARS1,
NARS2, NASP, NAT10, NAT14, NAT9, NAV2, NBEA, NBEAL1, NBN, NCAN, NCAPD2, NCAPD3, NCAPG, NCAPG2, NCAPH, NCAPH2, NCBP1, NCK1, NCK2, NCKAP1, NCKIPSD, NCOA2, NCOA3, NCOA5, NCOA7,
NCOR1, NCSTN, NDC80, NDEL1, NDFIP1, NDFIP2, NDRG4, NDST2, NDUFA10, NDUFA5, NDUFA6, NDUFA7, NDUFA8, NDUFAF2, NDUFAF3, NDUFAF4, NDUFB10, NDUFB2, NDUFB6, NDUFC1, NDUFS3, NDUFV1, NDUFV2, NEAT1, NECAP1,
NECAP2, NECTIN1, NECTIN2, NECTIN3, NEDD1, NEFH, NEK1, NEK11, NEK2, NELFA, NELFE, NELL2, NEMF, NEMP1, NEO1, NEU1, NEUROG1, NF1, NF2, NFAT5, NFATC1, NFATC2IP, NFATC3, NFE2L1, NFIA,
NFIC, NFIL3, NFKB2, NFKBIB, NFKBID, NFRKB, NFX1, NFYA, NFYB, NFYC, NGLY1, NGRN, NHERF1, NHLRC1, NHLRC2, NHP2, NIFK, NIPA2, NIPBL, NIPSNAP2, NIPSNAP3A, NISCH, NKAIN1, NKIRAS1, NKRF,
NKTR, NKX2-3, NKX2-4, NKX2-6, NKX6-1, NKX6-2, NLK, NLN, NMD3, NME8, NMNAT3, NMT2, NOL10, NOL4, NOL7, NOL9, NOLC1, NOMO1, NOP14, NOP2, NOP53, NOP56, NOP58, NOTCH2, NOVA2,
NPAS1, NPAS3, NPAS4, NPC2, NPHP1, NPHP3, NPLOC4, NPM1, NPM3, NPPC, NPR1, NPRL2, NPTN, NPTX2, NPTXR, NR1D1, NR1D2, NR1H2, NR2F2, NR2F6, NR4A1, NR4A2, NR6A1, NRAS, NRBF2,
NRBP1, NRDC, NRIP3, NRM, NRXN1, NRXN2, NSD2, NSD3, NSFL1C, NSG1, NSL1, NSMAF, NSMCE1, NSMCE2, NSMCE3, NSMCE4A, NSRP1, NSUN3, NSUN4, NT5C2, NT5DC1, NT5DC3, NTAN1, NTAQ1, NTMT1,
NTN3, NTN5, NUB1, NUBP2, NUBPL, NUCKS1, NUCLEOLIN, NUDC, NUDCD2, NUDCD3, NUDT15, NUDT16, NUDT18, NUDT19, NUDT2, NUDT21, NUDT3, NUDT4, NUDT5, NUDT6, NUDT9, NUFIP2, NUP107, NUP133, NUP153,
NUP155, NUP160, NUP205, NUP210L, NUP214, NUP35, NUP42, NUP50, NUP54, NUP58, NUP62, NUP88, NUP93, NUP98, NUS1, NUSAP1, NVL, NXF1, NXF2, OAT, OAZ1, OAZ2, OAZ3, OCEL1, OCIAD1,
ODAD4, ODC1, ODF2, ODF2L, OGA, OGDH, OGFOD2, OGFR, OGG1, OLA1, OLFM2, ONECUT1, ONECUT3, OPA3, OPLAH, OPN3, OPTN, ORAI1, ORC5, ORMDL2, ORMDL3, OS9, OSBP, OSBP2, OSBPL11,
OSBPL2, OSBPL8, OSBPL9, OSCP1, OSGEP, OSGEPL1, OSGIN2, OSR1, OSTC, OTUB1, OTUB2, OTUD3, OTUD4, OTUD5, OTUD6B, OTUD7A, OTUD7B, OTULIN, OTX1, OVOL1, OXA1L, OXR1, P2RX2, P2RX4, P3H1,
P4HA1, P4HB, PA2G4, PABIR1, PABPC1, PABPN1, PACRGL, PACS1, PACS2, PACSIN2, PAFAH1B1, PAFAH1B2, PAFAH1B3, PAFAH2, PAG1, PAICS, PAIP1, PAIP2, PAIP2B, PAK1IP1, PAK2, PAK4, PALS1, PALS2, PAN2,
PAN3, PANK2, PANK4, PAPOLA, PAQR3, PAQR9, PARD6A, PARD6B, PARK7, PARN, PARP11, PARP12, PARP2, PARP6, PATL1, PATZ1, PAWR, PAX2, PAX5, PAXIP1, PBX3, PCBD2, PCBP1, PCBP2, PCBP3,
PCBP4, PCCA, PCCB, PCDH10, PCDHA2, PCDHB12, PCDHGA12, PCED1A, PCF11, PCGF1, PCGF3, PCGF5, PCGF6, PCID2, PCIF1, PCMT1, PCMTD1, PCNA, PCNP, PCNT, PCNX1, PCNX3, PCYT1A, PCYT2, PDCD11,
PDCD4, PDCD6IP, PDCD7, PDCL3, PDE10A, PDE3B, PDE4A, PDE6D, PDE7A, PDE8A, PDF, PDGFA, PDHA2, PDHB, PDIA3, PDIA4, PDIA6, PDIK1L, PDLIM1, PDLIM3, PDLIM5, PDP1, PDPK1, PDRG1, PDS5A,
PDS5B, PDXDC1, PDXP, PDZD8, PDZRN3, PEBP1, PECR, PEDS1, PEF1, PEG13, PEG3, PELI1, PELI2, PELO, PELP1, PENK, PER1, PER2, PER3, PEX10, PEX12, PEX13, PEX2, PEX5, PEX6,
PEX7, PFAS, PFDN2, PFKFB2, PFN1, PFN2, PFN3, PGAM1, PGAP6, PGBD1, PGBD5, PGD, PGLS, PGM2L1, PGM3, PGP, PGRMC2, PHAX, PHC1, PHC2, PHF1, PHF12, PHF13, PHF20, PHF20L1,
PHF21B, PHF8, PHIP, PHLDB1, PHLPP1, PHLPP2, PHOSPHO1, PHOSPHO2, PHRF1, PHYHIPL, PHYKPL, PI4K2A, PI4K2B, PIAS1, PIAS2, PIAS4, PICALM, PICK1, PIGA, PIGG, PIGM, PIGQ, PIGS, PIGV, PIGW,
PIGX, PIH1D1, PIH1D2, PIK3C2A, PIK3CG, PIK3IP1, PIK3R2, PIK3R3, PIK3R4, PIKFYVE, PIM1, PIM3, PIN1, PINK1, PIP4K2B, PIP4P1, PIP5K1C, PISD, PITPNA, PITPNB, PITPNM1, PITX2, PJA1, PJA2, PKD1,
PKD2, PKDREJ, PKIG, PKM, PKN2, PKN3, PKNOX1, PKNOX2, PKP4, PLA2G10, PLA2G12A, PLA2G6, PLAA, PLAAT5, PLAG1, PLAGL2, PLBD1, PLCD1, PLCG1, PLCXD1, PLD3, PLD6, PLEKHB2, PLEKHF1, PLEKHF2,
PLEKHH2, PLEKHJ1, PLEKHM1, PLEKHM2, PLEKHO1, PLK2, PLK3, PLK4, PLOD3, PLPBP, PLPP5, PLPP6, PLRG1, PLXNA1, PLXNA2, PLXNB1, PLXNB2, PLXNC1, PLXND1, PMAIP1, PMEPA1, PMF1, PMM1, PMM2, PMPCA,
PMVK, PNISR, PNMA1, PNMA8B, PNN, PNPLA1, PNPLA2, PNPLA8, PNPO, PNRC1, PNRC2, POC1A, POC1B, POFUT2, POFUT4, POGK, POGZ, POLB, POLD3, POLDIP3, POLE3, POLE4, POLG, POLG2, POLH,
POLK, POLN, POLR1C, POLR1D, POLR1F, POLR1G, POLR2A, POLR2B, POLR2C, POLR2E, POLR2K, POLR3B, POLR3D, POLR3E, POLR3H, POLR3K, POM121, POM121L2, POMC, POMP, POP4, POR, POU2F1, POU4F1, PPA2,
PPAN, PPARA, PPARD, PPARG, PPFIA1, PPFIBP1, PPHLN1, PPIA, PPIB, PPID, PPIF, PPIG, PPIL4, PPIP5K2, PPM1A, PPM1D, PPM1E, PPM1G, PPM1J, PPM1L, PPME1, PPOX, PPP1CB, PPP1CC, PPP1R11,
PPP1R12A, PPP1R12C, PPP1R13B, PPP1R15B, PPP1R2, PPP1R21, PPP1R37, PPP1R3D, PPP1R3F, PPP1R42, PPP1R7, PPP1R9B, PPP2CA, PPP2CB, PPP2R1A, PPP2R1B, PPP2R2A, PPP2R2D, PPP2R3A, PPP2R5A, PPP2R5C, PPP2R5E, PPP3CA, PPP3CB, PPP3CC,
PPP3R1, PPP4C, PPP4R1, PPP4R1L, PPP4R2, PPP4R3A, PPP4R3B, PPP4R4, PPP5C, PPP6C, PPP6R1, PPP6R2, PPP6R3, PPTC7, PPWD1, PRAMEF8, PRDM2, PRDM4, PRDX1, PRDX2, PREB, PREX1, PRICKLE1, PRIM2, PRIMPOL,
PRKAB1, PRKAB2, PRKACA, PRKACB, PRKAG1, PRKAG2, PRKAR1A, PRKAR2A, PRKAR2B, PRKCI, PRKCSH, PRKCZ, PRKD2, PRKN, PRKRIP1, PRKX, PRM1, PRMT1, PRMT3, PRMT5, PRMT6, PRMT9, PROCA1, PROK2, PRP4K,
PRPF3, PRPF31, PRPF38A, PRPF38B, PRPF39, PRPF4, PRPF40A, PRPF40B, PRPF6, PRPF8, PRR14, PRR7, PRRC1, PRRC2A, PRRT3, PRSS12, PRSS23, PSAT1, PSD, PSD2, PSEN1, PSEN2, PSIP1, PSKH1, PSMA1,
PSMA3, PSMA5, PSMB2, PSMB3, PSMB4, PSMB5, PSMC3, PSMC3IP, PSMC5, PSMD1, PSMD11, PSMD12, PSMD13, PSMD3, PSMD5, PSMD7, PSMD8, PSME3, PSME4, PSMG1, PSMG4, PSPC1, PSPH, PTBP1, PTBP2,
PTBP3, PTCD1, PTCD2, PTDSS2, PTEN, PTGDR2, PTGES3, PTH2, PTK2, PTMA, PTMS, PTOV1, PTP4A1, PTPDC1, PTPMT1, PTPN1, PTPN11, PTPN13, PTPN2, PTPN23, PTPN4, PTPN9, PTPRA, PTPRF, PTPRG,
PTPRR, PTPRS, PTPRU, PTRH1, PTTG1IP, PUF60, PUM1, PURA, PURB, PVT1, PWP1, PWP2, PWWP2B, PXK, PXN, PYGO2, PYM1, QARS, QRICH1, QSOX1, QSOX2, QTGAL, QTRT2, R3HDM1, RAB10,
RAB11A, RAB11B, RAB11FIP2, RAB11FIP3, RAB11FIP4, RAB11FIP5, RAB18, RAB1A, RAB1B, RAB21, RAB22A, RAB23, RAB24, RAB28, RAB2A, RAB2B, RAB33B, RAB34, RAB3D, RAB3GAP1, RAB40C, RAB43, RAB4B, RAB5A, RAB5B,
RAB5C, RAB6A, RAB8A, RAB8B, RABAC1, RABEP1, RABEPK, RABGGTB, RABIF, RABL2A, RACGAP1, RAD18, RAD21, RAD23A, RAD23B, RAD51, RAD51AP1, RAD51C, RADIL, RAE1, RAF1, RAI1, RAI14, RALA, RALGAPA1,
RALGPS2, RALY, RAMAC, RAN, RANBP17, RANBP2, RANBP3, RANBP6, RANBP9, RANGAP1, RAP1B, RAP1GDS1, RAP2A, RAP2B, RAPGEF6, RARS1, RASA1, RASA2, RASAL2, RASD2, RASEF, RASGEF1B, RASIP1, RASL11B, RASSF1,
RASSF3, RAVER1, RB1, RB1CC1, RBBP4, RBBP6, RBBP7, RBBP8, RBFOX2, RBL1, RBM12, RBM14, RBM15, RBM15B, RBM18, RBM22, RBM25, RBM27, RBM28, RBM3, RBM33, RBM38, RBM39, RBM4, RBM42,
RBM46, RBM4B, RBM6, RBM7, RBM8A, RBMXL2, RBPJ, RBSN, RBX1, RC3H1, RC3H2, RCBTB1, RCBTB2, RCC1, RCC1L, RCC2, RCCD1, RCE1, RCHY1, RCL1, RCOR1, RCOR3, RDX, REEP5, REEP6,
REL, RELA, RELB, RELL1, RELN, RELT, REPS1, RERE, RERG, REST, RETREG1, RETREG2, RETREG3, REV1, REV3L, REXO1, REXO2, RFC1, RFC2, RFC3, RFC4, RFK, RFNG, RFT1, RFTN1,
RFWD3, RFX1, RFX2, RFX3, RFX4, RFX5, RFX7, RFXAP, RGL2, RGMA, RGMB, RGS12, RGS19, RGS2, RHBDD1, RHEB, RHOA, RHOB, RHOBTB1, RHOBTB3, RHOF, RHOU, RIBC1, RIBC2, RIC8B,
RICTOR, RIF1, RIMBP2, RIMKLB, RING1, RIOK1, RIOK2, RIPK4, RLIM, RMDN1, RMDN3, RMND1, RMND5A, RMRP, RNASEH1, RNF10, RNF103, RNF11, RNF111, RNF114, RNF115, RNF126, RNF13, RNF130, RNF138,
RNF139, RNF14, RNF141, RNF144A, RNF146, RNF149, RNF157, RNF168, RNF169, RNF17, RNF181, RNF185, RNF19A, RNF19B, RNF2, RNF20, RNF214, RNF216, RNF220, RNF24, RNF32, RNF34, RNF38, RNF4, RNF40,
RNF41, RNF44, RNF5, RNF6, RNF7, RNFT1, RNH1, RNMT, RNPEPL1, RNPS1, RNU7-1, ROCK1, ROCK2, ROGDI, ROPN1, ROPN1L, RPA2, RPA3, RPE, RPF1, RPF2, RPGRIP1L, RPL10A, RPL13, RPL13A,
RPL14, RPL18, RPL18A, RPL21, RPL22, RPL22L1, RPL23, RPL24, RPL26, RPL27, RPL27A, RPL29, RPL3, RPL30, RPL31, RPL34, RPL35A, RPL36, RPL36AL, RPL37A, RPL38, RPL41, RPL5, RPL6, RPL7,
RPL8, RPLP0, RPLP2, RPN1, RPN2, RPP14, RPP38, RPRD1A, RPRD1B, RPRD2, RPRML, RPS11, RPS13, RPS14, RPS16, RPS18, RPS19, RPS20, RPS24, RPS26, RPS27, RPS29, RPS3, RPS3A, RPS4Y2,
RPS5, RPS6, RPS6KA1, RPS6KA5, RPS6KB1, RPS6KB2, RPS6KC1, RPS7, RPS9, RPSA, RPTOR, RPUSD2, RRAGA, RRAGC, RRBP1, RRM1, RRM2, RRN3, RRP1, RRP12, RRP1B, RRP7A, RRP8, RRP9, RRS1,
RSBN1, RSBN1L, RSF1, RSL1D1, RSPH1, RSPRY1, RSRC2, RTF1, RTL6, RTN1, RTN3, RTN4, RTN4RL1, RTN4RL2, RUFY2, RUFY3, RUMY1, RUNDC1, RUNDC3A, RUNDC3B, RUSC2, RWDD1, RXFP2, RXYLT1, RYBP,
RYR1, S1PR4, SACK1G, SACK1H, SACM1L, SACS, SAE1, SAFB, SALL2, SALL3, SAMD10, SAMD4A, SAMD4B, SAMD8, SAP130, SAP18, SAP30, SAP30BP, SAR1A, SARAF, SART1, SASH1, SASS6, SAV1, SAXO1,
SAXO2, SAXO6, SBK1, SBNO1, SC5D, SCAF1, SCAF11, SCAF4, SCAF8, SCAMP1, SCAMP2, SCAPER, SCARA5, SCARB1, SCCPDH, SCFD1, SCFD2, SCG2, SCLT1, SCMH1, SCN8A, SCRIB, SCRN3, SCRT1, SCRT2,
SCUBE1, SCYL1, SCYL2, SCYL3, SDAD1, SDCBP, SDCCAG8, SDF2L1, SDHA, SDHAF1, SDHAF3, SDHB, SDHC, SDK1, SDK2, SEC14L1, SEC16A, SEC22A, SEC23A, SEC23B, SEC24A, SEC24B, SEC24C, SEC24D, SEC31A,
SEC61A1, SEC61A2, SEC61G, SEC62, SEC63, SECISBP2, SEH1L, SEL1L, SELENOK, SELENOW, SEMA3B, SEMA4C, SEMA4G, SENP1, SENP2, SENP3, SENP5, SENP6, SENP8, SEPHS1, SEPHS2, SEPSECS, SERF1A, SERF2, SERINC1,
SERINC3, SERINC5, SERTAD1, SERTAD2, SERTAD3, SERTAD4, SESN1, SESN2, SESTD1, SET, SETBP1, SETD1A, SETD2, SETD6, SETX, SEZ6L, SF1, SF3B1, SF3B4, SF3B5, SFPQ, SFSWAP, SFT2D1, SFT2D3, SFXN3,
SGCB, SGF29, SGIP1, SGK3, SGO1, SGPP2, SGSM1, SGSM2, SGTA, SH2B1, SH2B3, SH3BGRL2, SH3BGRL3, SH3BP5, SH3BP5L, SH3GL1, SH3GL2, SH3GL3, SH3GLB1, SH3YL1, SHB, SHC1, SHC2, SHCBP1, SHE,
SHISA2, SHISA3, SHLD2, SHQ1, SIAE, SIAH2, SIDT2, SIK1, SIK2, SIL1, SIN3A, SIN3B, SINHCAF, SIRAL1, SIRAL2, SIRT1, SIVA1, SIX5, SKA2, SKAP1, SKAP2, SKIC8, SKIL, SKP1, SLAIN2,
SLBP, SLC10A3, SLC11A2, SLC12A6, SLC12A7, SLC15A4, SLC16A1, SLC16A12, SLC16A3, SLC16A5, SLC16A7, SLC17A7, SLC18A2, SLC19A2, SLC1A5, SLC20A1, SLC22A15, SLC22A5, SLC25A1, SLC25A16, SLC25A21, SLC25A25, SLC25A26, SLC25A28, SLC25A3,
SLC25A31, SLC25A32, SLC25A33, SLC25A35, SLC25A36, SLC25A37, SLC25A38, SLC25A39, SLC25A40, SLC25A41, SLC25A42, SLC25A46, SLC25A51, SLC25A53, SLC26A2, SLC27A1, SLC29A1, SLC30A1, SLC30A4, SLC30A5, SLC30A9, SLC33A1, SLC35A1, SLC35A3, SLC35B1,
SLC35B3, SLC35C1, SLC35E1, SLC35F5, SLC36A4, SLC38A10, SLC38A2, SLC38A9, SLC39A1, SLC39A10, SLC39A11, SLC39A13, SLC39A14, SLC39A3, SLC39A6, SLC39A7, SLC39A8, SLC3A2, SLC41A1, SLC41A2, SLC41A3, SLC43A2, SLC44A1, SLC45A1, SLC4A7,
SLC4A8, SLC5A3, SLC61A1, SLC66A2, SLC67A2, SLC6A17, SLC6A6, SLC71A1, SLC71A2, SLC7A1, SLC7A5, SLC7A6, SLC7A6OS, SLC9A8, SLC9D1, SLF2, SLK, SLMAP, SLTM, SLX4, SMAD1, SMAD2, SMAD4, SMAD5, SMAP1,
SMARCA2, SMARCA4, SMARCA5, SMARCAD1, SMARCAL1, SMARCB1, SMARCC1, SMARCC2, SMARCD1, SMARCD2, SMARCE1, SMC3, SMC4, SMC5, SMC6, SMCHD1, SMCR8, SMG6, SMG7, SMN1, SMNDC1, SMO, SMPD4, SMU1, SMURF1,
SMYD2, SNAI1, SNAI3, SNAP29, SNAP91, SNAPC1, SNAPC2, SNAPC5, SNCAIP, SND1, SNF8, SNHG10, SNHG3, SNHG9, SNIP1, SNN, SNORA65, SNRNP200, SNRNP25, SNRNP35, SNRNP70, SNRPA, SNRPB, SNRPB2, SNRPC,
SNRPD2, SNRPD3, SNRPF, SNRPG, SNTB2, SNU13, SNX11, SNX13, SNX14, SNX16, SNX18, SNX20, SNX21, SNX27, SNX3, SNX4, SNX8, SNX9, SOAT1, SOBP, SOCS1, SOCS3, SOCS5, SOCS7, SOD1,
SOD2, SON, SORBS3, SORCS3, SORT1, SOS1, SOS2, SOX12, SOX2, SOX30, SP1, SP2, SP3, SP5, SP8, SP9, SPACA1, SPAG17, SPAG4, SPAG5, SPAG6, SPAG7, SPAG9, SPART, SPAST,
SPATA1, SPATA17, SPATA18, SPATA2, SPATA20, SPATA2L, SPATA3, SPATA6, SPATA7, SPATS2, SPCS1, SPCS2, SPCS3, SPDYA, SPEN, SPESP1, SPG7, SPHK2, SPICE1, SPIN1, SPINK4, SPINT2, SPIRE2, SPON1, SPOP,
SPPL3, SPRED1, SPRED3, SPRY1, SPRYD3, SPSB2, SPTLC1, SPTLC2, SPTY2D1, SQLE, SQSTM1, SRD5A1, SRD5A3, SREBF1, SREBF2, SRF, SRGAP1, SRM, SRP14, SRP19, SRP9, SRPK1, SRRD, SRRM1, SRRM2,
SRRT, SRSF1, SRSF10, SRSF11, SRSF2, SRSF3, SRSF4, SRSF5, SRSF6, SRSF7, SRSF9, SRXN1, SS18, SS18L1, SSB, SSBP3, SSC4D, SSH2, SSR1, SSR3, SSR4, SSRP1, SSTR2, SSU72, SSX2IP,
ST3GAL5, ST6GALNAC2, ST6GALNAC3, ST6GALNAC6, ST7L, STAB2, STAC2, STAG1, STAG3, STARD3NL, STARD4, STARD7, STAT3, STAU1, STEAP2, STIL, STIM1, STIM2, STIP1, STK11, STK16, STK17B, STK25, STK31, STK32C,
STK35, STK38L, STK39, STK40, STMN1, STN1, STOM, STOML2, STOX1, STOX2, STRAP, STRIP2, STRN, STRN3, STRN4, STT3A, STT3B, STUB1, STX17, STX18, STX2, STX5, STX6, STXBP1, STXBP2,
SUB1, SUCLA2, SUCLG1, SUDS3, SUFU, SUGT1, SULF2, SULT2B1, SULT4A1, SUMO1, SUMO3, SUN1, SUN2, SUOX, SUPT16H, SUPT20H, SUPT4H1, SUPT5H, SUPT6H, SUPV3L1, SURF4, SUV39H1, SUV39H2, SUZ12, SVOP,
SYCE2, SYCP1, SYCP2, SYF2, SYMPK, SYN1, SYNCRIP, SYNE2, SYNGR1, SYNGR3, SYPL1, SYS1, SYT11, SYT14, SYT17, SYVN1, TAB2, TAC4, TACC1, TACC3, TACO1, TADA1, TAF1, TAF10, TAF11,
TAF12, TAF13, TAF15, TAF1D, TAF2, TAF4, TAF4B, TAF5, TAF5L, TAF7, TAF9, TAL1, TANC2, TANK, TAOK1, TAPT1, TARBP1, TARBP2, TARDBP, TASP1, TATDN2, TAX1BP1, TBC1D1, TBC1D10A, TBC1D12,
TBC1D13, TBC1D14, TBC1D15, TBC1D2, TBC1D20, TBC1D22A, TBC1D23, TBC1D24, TBC1D31, TBC1D5, TBC1D7, TBC1D9B, TBCC, TBCEL, TBL1XR1, TBL2, TBL3, TBP, TBPL1, TBR1, TC2N, TCAM1P, TCEA2, TCERG1, TCF12,
TCF20, TCF25, TCF7L2, TCFL5, TCOF1, TCP1, TCP11, TCP11L2, TCTN1, TCTN3, TDG, TDP2, TDRD1, TDRD3, TDRD5, TDRD9, TDRKH, TEAD1, TECPR1, TECR, TEF, TEKT5, TEKTL1, TELO2, TENM1,
TENT2, TENT4A, TENT5C, TERF1, TERF2, TERF2IP, TES, TESK1, TESMIN, TEX10, TEX101, TEX2, TEX264, TFAM, TFB1M, TFB2M, TFDP1, TFDP2, TFG, TFIP11, TFRC, TGFBRAP1, TGIF2, TGOLN2, THADA,
THAP1, THAP11, THAP12, THAP7, THNSL1, THOC1, THOC3, THRAP3, THUMPD1, TIA1, TIGD2, TIGD5, TIMCC, TIMM13, TIMM17B, TIMM44, TIMM50, TIMM9, TINF2, TIPARP, TIPIN, TIPRL, TJAP1, TJP1, TJP2,
TLCD4, TLE1, TLE2, TLE4, TLK1, TM2D2, TM9SF1, TM9SF2, TM9SF3, TM9SF4, TMBIM6, TMC7, TMCO1, TMED10, TMED2, TMED5, TMED8, TMED9, TMEFF1, TMEM106C, TMEM107, TMEM109, TMEM11, TMEM116, TMEM120A,
TMEM120B, TMEM123, TMEM127, TMEM131, TMEM141, TMEM147, TMEM14C, TMEM151A, TMEM151B, TMEM161B, TMEM165, TMEM167B, TMEM17, TMEM170A, TMEM170B, TMEM175, TMEM183A, TMEM184B, TMEM184C, TMEM185B, TMEM191C, TMEM192, TMEM198, TMEM200A, TMEM201,
TMEM208, TMEM214, TMEM218, TMEM219, TMEM222, TMEM237, TMEM270, TMEM33, TMEM39A, TMEM41B, TMEM42, TMEM50A, TMEM50B, TMEM53, TMEM59L, TMEM60, TMEM64, TMEM65, TMEM70, TMEM80, TMEM82, TMEM86A, TMEM87B, TMEM88, TMEM97,
TMEM9B, TMF1, TMPO, TMPRSS4, TMSB10, TMTC3, TMTC4, TMUB2, TMX4, TNFAIP2, TNIP2, TNKS, TNKS2, TNNI3, TNP1, TNP2, TNPO1, TNPO2, TNPO3, TNRC6A, TNRC6C, TNS1, TOB1, TOB2, TOGARAM2,
TOLLIP, TOM1, TOM1L2, TOMM20, TOMM22, TOMM34, TOMM40, TOMM6, TOMM70, TOP1, TOP2B, TOPBP1, TOPORS, TOR1AIP2, TPCN1, TPD52L2, TPGS1, TPK1, TPM2, TPM3, TPM4, TPP2, TPR, TPST1, TPST2,
TPT1, TRA2A, TRA2B, TRABD, TRAF2, TRAF4, TRAF5, TRAFD1, TRAIP, TRAK1, TRAK2, TRAM2, TRAP1, TRAPPC10, TRAPPC12, TRAPPC5, TRAPPC6A, TRAPPC6B, TRHDE, TRIAP1, TRIB1, TRIM11, TRIM17, TRIM24, TRIM26,
TRIM27, TRIM28, TRIM33, TRIM37, TRIM39, TRIM41, TRIM42, TRIM44, TRIM45, TRIM52, TRIM59, TRIM62, TRIM71, TRIP11, TRIP12, TRMT10C, TRMT112, TRMT2A, TRMT5, TRMT61A, TRMT61B, TRNAU1AP, TRNT1, TROAP, TRPC1,
TRPC4AP, TRPM4, TRPM7, TRPV2, TRPV4, TRRAP, TSC1, TSC22D1, TSC22D2, TSEN2, TSEN54, TSG101, TSGA10, TSLIG3C, TSN, TSNAX, TSPAN3, TSPAN5, TSPYL1, TSPYL4, TSPYL5, TSSC4, TSSK2, TSSK6, TTBK1,
TTBK2, TTC1, TTC12, TTC14, TTC19, TTC21B, TTC3, TTC32, TTC39C, TTC4, TTF1, TTK, TTLL11, TTLL3, TTLL5, TTLL7, TTLL8, TTLL9, TTPAL, TTYH3, TUBA1B, TUBA4A, TUBA8, TUBB2A, TUBB4B,
TUBB6, TUBE1, TUBGCP3, TUBGCP6, TULP2, TULP3, TULP4, TUSC1, TUSC3, TUT1, TUT4, TUT7, TVP23B, TWF1, TWNK, TWSG1, TXLNA, TXN2, TXNDC11, TXNDC16, TXNDC17, TXNDC5, TXNL1, TXNL4A, TXNL4B,
TXNRD1, TXNRD3, TYSND1, TYW1, TYW2, U2AF1, U2AF1L4, U2AF2, UAP1, UBA2, UBA5, UBA52, UBA6, UBAC1, UBAC2, UBALD1, UBAP1, UBAP2, UBAP2L, UBB, UBC, UBE2B, UBE2C, UBE2D2, UBE2D3,
UBE2E1, UBE2E2, UBE2F, UBE2G1, UBE2G2, UBE2H, UBE2J1, UBE2J2, UBE2K, UBE2M, UBE2N, UBE2O, UBE2Q1, UBE2Q2, UBE2S, UBE2T, UBE2U, UBE2V1, UBE2V2, UBE2W, UBE2Z, UBE3A, UBE3C, UBE4A, UBE4B,
UBL3, UBL4B, UBLCP1, UBN2, UBQLN1, UBQLN4, UBR4, UBR5, UBTD2, UBTF, UBXN1, UBXN2A, UBXN4, UBXN6, UBXN7, UBXN8, UCHL3, UCHL5, UCK1, UCK2, UFC1, UFD1, UFM1, UFSP2, UGCG,
UGDH, UGGT2, UGP2, UHRF1, UHRF2, ULK2, ULK4, UMPS, UNC13A, UNC13B, UNC45B, UNC50, UNG, UNK, UPF1, UPF2, UPF3A, UQCC1, UQCRFS1, UQCRQ, URM1, USE1, USH2A, USO1, USP1,
USP10, USP12, USP14, USP15, USP16, USP19, USP2, USP22, USP25, USP28, USP3, USP31, USP32, USP33, USP36, USP38, USP39, USP42, USP43, USP44, USP47, USP48, USP49, USP53, USP6NL,
USP7, USP8, USP9X, USPL1, UST, UTP14A, UTP15, UTP18, UTP3, UTP4, UVRAG, UXS1, VAC14, VAMP2, VAMP3, VAMP4, VAPA, VAPB, VARS1, VARS2, VASH1, VASH2, VCL, VCP, VCPIP1,
VDAC3, VDR, VEZF1, VGF, VHL, VKORC1L1, VMA12, VMA22, VMP1, VPS13A, VPS13B, VPS18, VPS25, VPS26A, VPS26C, VPS33A, VPS35, VPS36, VPS37A, VPS37B, VPS37C, VPS4A, VPS4B, VPS54, VPS8,
VRK3, VWA3A, WAC, WAPL, WARS2, WASF1, WASF2, WASF3, WASL, WBP11, WBP2, WBP2NL, WDFY2, WDFY3, WDHD1, WDR1, WDR18, WDR19, WDR25, WDR26, WDR27, WDR36, WDR37, WDR4, WDR41,
WDR43, WDR45B, WDR47, WDR48, WDR5, WDR53, WDR59, WDR5B, WDR70, WDR74, WDR75, WDR77, WDR82, WDR89, WDR90, WDR91, WDR93, WDSUB1, WDTC1, WEE1, WHRN, WIPI1, WIPI2, WIZ, WNK1,
WNT3, WNT3A, WNT5B, WRN, WRNIP1, WSB1, WTAP, WTIP, WWC2, WWOX, WWTR1, XAB2, XBP1, XIRP1, XK, XPA, XPC, XPNPEP1, XPNPEP3, XPO1, XPO4, XPO6, XPO7, XPOT, XPR1,
XRCC1, XRCC2, XRCC3, XRCC6, XRN1, XRN2, YAF2, YAP1, YARS1, YARS2, YBX1, YBX2, YBX3, YDJC, YEATS2, YEATS4, YES1, YIF1A, YIF1B, YIPF2, YIPF4, YIPF5, YIPF6, YJU2B, YKT6,
YLPM1, YOD1, YPEL1, YPEL3, YPEL5, YRDC, YTHDC1, YTHDC2, YTHDF1, YTHDF2, YTHDF3, YWHAE, YWHAG, YWHAH, YWHAQ, YWHAZ, YY1, YY2, ZBED3, ZBED4, ZBP1, ZBTB1, ZBTB12, ZBTB14, ZBTB17,
ZBTB2, ZBTB24, ZBTB34, ZBTB38, ZBTB40, ZBTB41, ZBTB43, ZBTB44, ZBTB46, ZBTB48, ZBTB5, ZBTB7A, ZBTB7C, ZBTB9, ZC2HC1A, ZC3H10, ZC3H11A, ZC3H13, ZC3H14, ZC3H15, ZC3H18, ZC3H3, ZC3H4, ZC3H6, ZC3H7A,
ZC3HAV1, ZCCHC14, ZCCHC17, ZCCHC2, ZCCHC3, ZCCHC7, ZCCHC8, ZCCHC9, ZDHHC1, ZDHHC17, ZDHHC20, ZDHHC21, ZDHHC23, ZDHHC4, ZDHHC5, ZDHHC6, ZDHHC7, ZEB1, ZER1, ZFAND2A, ZFAND2B, ZFAND3, ZFAND4, ZFAND5, ZFAT,
ZFC3H1, ZFHX2, ZFP1, ZFP3, ZFP36, ZFP36L2, ZFP37, ZFP41, ZFP64, ZFP69, ZFP91, ZFPL1, ZFPM1, ZFR, ZFR2, ZFTRAF1, ZFX, ZFYVE16, ZFYVE27, ZFYVE28, ZHX1, ZHX3, ZIC5, ZKSCAN2, ZMAT2,
ZMIZ1, ZMIZ2, ZMPSTE24, ZMYM4, ZMYND10, ZMYND11, ZMYND19, ZMYND8, ZNF106, ZNF18, ZNF280D, ZNF292, ZNF318, ZNF394, ZNF638, ZNFX1, ZNG1A, ZNHIT2, ZNRD2, ZNRF1, ZNRF2, ZNRF3, ZNRF4, ZPBP, ZPBP2,
ZRANB2, ZRANB3, ZRSR2P1, ZSCAN20, ZSCAN21, ZSWIM1, ZSWIM4, ZSWIM5, ZW10, ZWILCH, ZWINT, ZYG11B, ZZZ3
